Organism: Homo sapiens
Source: Enrichr library DisGeNET
Set type: genes associated with a disease
Resource: https://www.disgenet.org

Genes (13):
SCN1A, NOL3, PRKAR1B, SACS, LRAT, GABRB3, MAPK10, CHD2, DNM1, FXN, MAPT, DAB1, DMD

Set: Falls
